Organism: Homo sapiens
Source: Harmonizome
Curated annotations of genes with synaptic processes and components

retrograde trans-synaptic signaling by endocannabinoid: CNR1, DAGLA, FABP5
trans-synaptic signaling by neuropeptide: ALK
regulation of recycling endosome localization within postsynapse: GRIPAP1
retrograde trans-synaptic signaling by trans-synaptic protein complex: CADM1, DAG1, FARP1, TENM2
trans-synaptic signaling by BDNF, modulating synaptic transmission: BDNF, NTRK2, PLAT, PLG
trans-synaptic signaling by endocannabinoid, modulating synaptic transmission: CNR2
establishment of endoplasmic reticulum localization to postsynapse: MYO5A
dendritic transport of mitochondrion: WASF1
regulation of translation at postsynapse: EEF2K, ELAVL4, NGDN, TENT2
postsynaptic septin cytoskeleton: SEPTIN7
trans-synaptic signalling via exosome: WLS
structural constituent of presynaptic actin cytoskeleton: PLS3
regulation of presynaptic membrane potential: CASR, KCNJ9, RIMBP2
postsynaptic cytoskeleton: MARCKS
postsynaptic spectrin-associated cytoskeleton: SPTBN2
presynaptic chaperone-mediated protein folding: DNAJC5, HSPA8, SGTA
postsynaptic intermediate filament cytoskeleton: INA, NEFH, NEFL, NEFM
presynaptic actin cytoskeleton: ACTG1, FAM107A
presynaptic intermediate filament cytoskeleton: NEFL, NEFM
regulation of presynapse organization: CACNA2D3, NLGN1
trans-synaptic signaling by trans-synaptic complex: IL1RAP, IL1RAPL1, PTPRD
structural constituent of postsynaptic actin cytoskeleton: ACTB, ACTG1, ACTN2, ACTN4, CAMK2B, DBNL
postsynaptic spectrin-associated cytoskeleton organization: TENM1, TENM2, TENM3, TENM4
presynaptic cytoskeleton: VAPA, VAPB
extrinsic component of presynaptic active zone membrane: DGKI, PHB1, RIMS1
zinc ion import into synaptic vesicle: SLC30A3, TMEM163
presynaptic cytoskeleton organization: CLASP2
structural constituent of postsynaptic intermediate filament cytoskeleton: INA, NEFH, NEFL
postsynaptic specialization organization: SF3B4, CNKSR2, INSYN1, MYO9A
maintenance of synapse structure: APPL1, GRN, L1CAM, PLXNA4, SEMA3A, SORT1

Collection: SynGO Synaptic Gene Annotations
